Organism: Mus musculus
Source: CellMarker 2.0
Tissue: Adipose tissue
Condition: normal

Marker genes (1):
- Ptprc (protein tyrosine phosphatase receptor type C): experiment (PMID 32516575)

Cell type: Pan leukocyte, Adipose tissue
Papers: Distinct iNKT Cell Populations Use IFNγ or ER Stress-Induced IL-10 to Control Adipose Tissue Homeostasis. Cell metabolism 2020 (PMID 32516575)
